Organism: Homo sapiens
Source: Harmonizome dataset Reactome Pathways 2024
Set type: pathway
Association: protein-pathway associations from curated pathways
Measurement: association by literature curation

Genes (7):
ATF1, RPS6KA3, RPS6KA5, RPS6KA2, MAPKAPK2, CREB1, RPS6KA1

Set: CREB phosphorylation
Link: https://reactome.org/PathwayBrowser/#/R-HSA-199920
